Organism: Mus musculus
Source: miEAA, miRTarBase mature

microRNAs (1):
- mmu-miR-34b-5p

microRNA set: Gsto1
